Organism: Canis lupus familiaris
Source: Gene Ontology annotations
Aspect: cellular component
Evidence codes: IBA biological aspect of ancestor; IEA electronic annotation; ISS sequence or structural similarity

Genes annotated directly (10):
- GNAT1 (G protein subunit alpha transducin 1): located in, ISS; IEA
- OPN5 (opsin 5): is active in, IBA
- GRK1 (G protein-coupled receptor kinase 1): is active in, IEA | located in, IEA
- OPN3 (opsin 3): is active in, IBA
- PDE6G (phosphodiesterase 6G): located in, ISS; IEA
- GNAQ (G protein subunit alpha q): located in, ISS (part of retina)
- GRK7 (G protein-coupled receptor kinase 7): is active in, IEA
- GUCY2D (guanylate cyclase 2D, retinal): located in, IEA; ISS
- SAG (S-antigen visual arrestin): located in, IEA; ISS | is active in, IBA
- RP1 (RP1 axonemal microtubule associated): located in, IEA; ISS

Genes annotated directly: located in, IEA (39):
A0A8I3NUP4 ARR3 BBS4 CCDC66 CEP250 CERKL CFAP410 CIB2 CRB1 GUCA1A GUCA1B GUCA1C HNF1A IFT140 IFT20 IMPG1 KIFAP3 LOC606831 MAGI2 MAK MAP1B MYO3B MYO7A MYRIP OCRL
PCDH15 PDE6B PDE6C PEX6 PRCD PRPH2 RAB27A RCVRN RD3 RGS9BP ROM1 RP1L1 VCAN WDR19

Genes annotated directly: is active in, IBA | located in, IEA (9):
OPN1LW, OPN1SW, CNGB1, CNGB3, PDC, GNAT3, GNAT2, PCARE, RHO

Further genes annotated to more specific terms (10):
- SPTBN5 (spectrin beta, non-erythrocytic 5)
- PDE6A (phosphodiesterase 6A)
- CNGA1 (cyclic nucleotide gated channel subunit alpha 1)
- SLC24A1 (solute carrier family 24 member 1)
- ANK3 (ankyrin 3)
- SLC24A4 (solute carrier family 24 member 4)
- SPATA7 (spermatogenesis associated 7)
- PDE6H (phosphodiesterase 6H)
- CDHR1 (cadherin related family member 1)
- GUCY2F (guanylate cyclase 2F, retinal)

GO term: photoreceptor outer segment
The outer segment of a vertebrate photoreceptor that contains a stack of membrane discs embedded with photoreceptor proteins.
Identifier: GO:0001750
Parent terms: is a cellular anatomical structure; part of photoreceptor cell cilium
Child terms with annotated genes: photoreceptor outer segment membrane (14); photoreceptor disc membrane (6); cone photoreceptor outer segment (4); rod photoreceptor outer segment (6)
